Organism: Sus scrofa
Source: miEAA, miRBase Chromosomes mature

microRNAs (1):
ssc-miR-127

microRNA set: Chromosome UScaf3120
